# socs3

Organism: Homo sapiens
Source: Harmonizome dataset GeneRIF Biological Term Annotations
Set type: biological term
Association: gene-biological term associations from literature-supported statements describing functions of genes
Measurement: association by literature curation

suppressor of cytokine signaling 3. This gene encodes a member of the STAT-induced STAT inhibitor (SSI), also known as suppressor of cytokine signaling (SOCS), family. SSI family members are cytokine-inducible negative regulators of cytokine signaling. The expression of this gene is induced by various cytokines, including IL6, IL10, and interferon (IFN)-gamma. The protein encoded by this gene can bind to JAK2 kinase, and inhibit the activity of JAK2 kinase. Studies of the mouse counterpart of this gene suggested the roles of this gene in the negative regulation of fetal liver hematopoiesis, and placental development. [provided by RefSeq, Jul 2008] (NCBI Entrez Gene Database, 9021)

Genes (104):
- ABL1 (ABL proto-oncogene 1, non-receptor tyrosine kinase)
- ACKR3 (atypical chemokine receptor 3)
- AGRP (agouti related neuropeptide)
- AKT1 (AKT serine/threonine kinase 1)
- BCL2 (BCL2 apoptosis regulator)
- BCR (BCR activator of RhoGEF and GTPase)
- CCL11 (C-C motif chemokine ligand 11)
- CCL2 (C-C motif chemokine ligand 2)
- CIITA (class II major histocompatibility complex transactivator)
- CISH (cytokine inducible SH2 containing protein)
- CSF2 (colony stimulating factor 2)
- CUEDC2 (CUE domain containing 2)
- CXCR2 (C-X-C motif chemokine receptor 2)
- CXCR4 (C-X-C motif chemokine receptor 4)
- DNMT1 (DNA methyltransferase 1)
- EGFR (epidermal growth factor receptor)
- EPOR (erythropoietin receptor)
- FAM20A (FAM20A golgi associated secretory pathway pseudokinase)
- FGF2 (fibroblast growth factor 2)
- FGFR3 (fibroblast growth factor receptor 3)
- FOXO3 (forkhead box O3)
- FOXP3 (forkhead box P3)
- GH1 (growth hormone 1)
- HDAC8 (histone deacetylase 8)
- HTR2A (5-hydroxytryptamine receptor 2A)
- IFNA1 (interferon alpha 1)
- IFNA2 (interferon alpha 2)
- IFNAR1 (interferon alpha and beta receptor subunit 1)
- IFNB1 (interferon beta 1)
- IFNG (interferon gamma)
- IFNL3 (interferon lambda 3)
- IL10 (interleukin 10)
- IL10RA (interleukin 10 receptor subunit alpha)
- IL11 (interleukin 11)
- IL12A (interleukin 12A)
- IL17A (interleukin 17A)
- IL1A (interleukin 1 alpha)
- IL1B (interleukin 1 beta)
- IL22 (interleukin 22)
- IL4 (interleukin 4)
- IL6 (interleukin 6)
- IL6R (interleukin 6 receptor)
- IL6ST (interleukin 6 cytokine family signal transducer)
- IRF2 (interferon regulatory factor 2)
- IRS1 (insulin receptor substrate 1)
- IRS2 (insulin receptor substrate 2)
- JAK1 (Janus kinase 1)
- JAK2 (Janus kinase 2)
- JUN (Jun proto-oncogene, AP-1 transcription factor subunit)
- KDM1A (lysine demethylase 1A)
- LCK (LCK proto-oncogene, Src family tyrosine kinase)
- LEP (leptin)
- LEPR (leptin receptor)
- MAP1S (microtubule associated protein 1S)
- MAP2K6 (mitogen-activated protein kinase kinase 6)
- MAPK1 (mitogen-activated protein kinase 1)
- MAPK14 (mitogen-activated protein kinase 14)
- MAPK3 (mitogen-activated protein kinase 3)
- MAPK8 (mitogen-activated protein kinase 8)
- MIR122 (microRNA 122)
- MIR19A (microRNA 19a)
- MIR221 (microRNA 221)
- MSTN (myostatin)
- MTOR (mechanistic target of rapamycin kinase)
- MUC8 (mucin 8)
- NCAM1 (neural cell adhesion molecule 1)
- NFKB1 (nuclear factor kappa B subunit 1)
- NONO (non-POU domain containing octamer binding)
- NPY5R (neuropeptide Y receptor Y5)
- PCM1 (pericentriolar material 1)
- PIAS1 (protein inhibitor of activated STAT 1)
- PIAS3 (protein inhibitor of activated STAT 3)
- PPARG (peroxisome proliferator activated receptor gamma)
- PRKAA2 (protein kinase AMP-activated catalytic subunit alpha 2)
- PRL (prolactin)
- PTEN (phosphatase and tensin homolog)
- PTK2 (protein tyrosine kinase 2)
- PTK2B (protein tyrosine kinase 2 beta)
- PTPN1 (protein tyrosine phosphatase non-receptor type 1)
- PTPN11 (protein tyrosine phosphatase non-receptor type 11)
- PTPN6 (protein tyrosine phosphatase non-receptor type 6)
- RAPGEF3 (Rap guanine nucleotide exchange factor 3)
- RETN (resistin)
- RIGI (RNA sensor RIG-I)
- SETD7 (SET domain containing 7, histone lysine methyltransferase)
- SOCS1 (suppressor of cytokine signaling 1)
- SOCS2 (suppressor of cytokine signaling 2)
- SOCS3 (suppressor of cytokine signaling 3)
- SOCS5 (suppressor of cytokine signaling 5)
- SP3 (Sp3 transcription factor)
- STAT1 (signal transducer and activator of transcription 1)
- STAT3 (signal transducer and activator of transcription 3)
- STAT5A (signal transducer and activator of transcription 5A)
- STAT6 (signal transducer and activator of transcription 6)
- SULT1E1 (sulfotransferase family 1E member 1)
- TFDP1 (transcription factor Dp-1)
- TGFB1 (transforming growth factor beta 1)
- TLR2 (toll like receptor 2)
- TLR3 (toll like receptor 3)
- TLR4 (toll like receptor 4)
- TNF (tumor necrosis factor)
- TNFSF13B (TNF superfamily member 13b)
- TP53 (tumor protein p53)
- TPO (thyroid peroxidase)
